# ZNF85 (zinc finger protein 85)

Organism: Homo sapiens
Source: GTRD 20.06
Method: at least one ChIP-seq meta-cluster of the factor in the promoter, -1000 to +100 bp from the transcription start site

Bound genes (367):
CGGBP1, MTR, PIGT, NME1, KLHDC1, TIAM2, INTS12, DNAJC25-GNG10, AC139149.1, EIF4ENIF1, OCRL, PKD2L2, NME1-NME2, PSME3, KDELR1, EMC4, SNX27, GTF3A, PCDH7, RPS7, TMEM68, NDUFS3, ZNF689, EHBP1, DSTYK,
GOLGA7, ANO8, ENSG00000254732, ENSG00000280015, TTI2, BMS1P4, AC079447.1, C2orf15, ASB5, KLHL5, EGFR, THYN1, ENSG00000275406, IRF3, SPESP1, MTERF4, TNFRSF10B, LRRC49, EIF3F, MED18, FAM228B, MAN1B1, HMGCR, PDE4B, BFSP1,
ABRACL, MIR4521, C12orf76, C3orf38, SCP2, GABPB2, ENSG00000239523, CDC14A, HIRA, ALG10, TAF6, INTS14, SEC23IP, VIM, AL356441.1, DARS2, AC011500.3, PAIP1, PTCH1, MTCO3P12, DOCK5, GTF3C5, ENSG00000259522, MID2, GBA1,
EIF1AD, RNVU1-3, AL133410.1, OLFM1, LNCMB1, EPCIP-AS1, GRAMD1B, TSPAN10, DTD2, PLOD2, MED23, AC011726.2, TOR1AIP1, ENSG00000271040, MAN2C1, AC130650.2, LINC00926, ZNF566, CDIPTOSP, ENSG00000264772, ASXL2, ZC3HC1, SLC71A3P, TMEM82, ENSG00000215154,
LOC100287808, LOC124904721, MTIF2, POLDIP3, GRB2, ENSG00000230021, VPS25, SAT2, HNRNPA1, RTEL1-TNFRSF6B, PCLAF, BMS1, OGFOD2, TARS2, PIK3CB, ENPP3, SUPT7L, HNRNPLL, TVP23B, NSA2, SUCLG1, AL353708.3, FLT3LG, ALDH1A2, LSG1,
NCOR2, SF3A3, NRCAM, ATXN2, DYRK1A, PURPL, NDUFS7, PHIP, HACD2, AC099554.1, ZNF302, ENSG00000273189, DLG2, ITGB3BP, ZNF221, GTPBP3, C17orf75, PTPRD-AS1, ENSG00000265342, WDR11, KLHL20, ZNF490, ZKSCAN4, SDHAP4, OTUD7B,
SRSF3, AC103925.1, GFM2, ENSG00000256028, CCDC9, BCO2, ENSG00000233396, OSGEPL1, HOMER2, GIN1, GGA3, DNAJC14, LOC101927847, PITX2, GSTCD, SMG5, DRG2, ENSG00000264148, HMGB1, ENSG00000279243, NRTN, AL360012.1, ENSG00000261424, PAXBP1, SLC11A2,
EFNB3, MNAT1, TMEM79, LINC00467, LOC646012, ZNF227, ENSG00000274430, CDIPT, PRKCE, MTND5P11, ITGA2B, CEP164P1, MTMR9, GLUD1P3, CAPZA2, ENSG00000203546, RNVU1-21, RPL26P4, DPP9, TMEM242, GTPBP2, SELENOH, MLEC, CREB5, URI1,
ABCD3, LRRC37A5P, SEC13, LOC105371430, NABP2, DMAP1, ENSG00000235586, RNF20, RPL37, PPRC1, ENSG00000206828, SGK1, AURKAIP1, SYBU, MRPL44, RIC8A, MPP7, ATP1B1, ENSG00000276784, MEGF8, TRIP4, DNAJB7, ENGASE, SMG8, CDK5RAP1,
MEF2C, RNU11, CDK16, ZNF839, WDR11-DT, SF3B6, MRPL30, FAM186B, RNU5A-1, ENSG00000188002, EEIG2, TEFM, ZUP1, EIF4A1, RNVU1-14, ENSG00000270954, ZNF791, SLC4A1AP, MIR5087, MEST, SLC25A18, NR1H2, STX16-NPEPL1, TMEM198B, NFKBIZ,
ASAH2B, AP3S2, CCDC77, DNAJC12, NUP54, EFCAB7, DMBT1L1, MRPL40, AC245014.3, ZBTB45, PI4K2A, LINC02739, BET1L, TASOR2, ENSG00000234772, SLC71A2, PSMB4, RNVU1-27, JPX, AC106028.5, AC025754.1, THAP10, ENSG00000266865, RPS15AP11, ZNF224,
TIPRL, TBC1D19, EIF5, STX16, HOXC4, FRA10AC1, RNU5F-1, LINC02643, LMAN2, GTF2H4, KBTBD4, ATP1A1-AS1, CFAP298, PHACTR1, PYGB, TTK, PLCXD1, USPL1, ENSG00000269737, LINC01278, CDC42SE1, DDX55, POLR3B, VPS51, STMN3,
MRPS31P5, ENSG00000263963, PDXK, PLPP3, VARS2, ZNF579, MIR6077, ETS1, NPLOC4, VIM-AS1, RTEL1, TMEM106B, ENSG00000217372, ENSG00000278891, ABCB9, ARIH1, TGS1, ACAD8, LINC01431, UBE2V1, NAPA, ACTG1, DNAJC25, PGAP4, SLC24A1,
ZNF566-AS1, LIAT1, RAMAC, CENPL, STX18, MITD1, RNF181, WDR24, BMS1P4-AGAP5, MORF4L2, IRX6, SLC33A1, FAM184A, ENSG00000251357, SEC22B, RCAN1, STX18-AS1, ACSM3, DPY19L4, PCGF2, ENSG00000271855, CFAP298-TCP10L, HSD17B11, PPIP5K2, IPO4,
CIT, R3HDM2, LTN1, SEPTIN11, CLASP1, COX16, MDM2, NAXE, BANF1, ZKSCAN8, KDM5A, OSBPL9, ENSG00000249776, ZKSCAN2, ADAP2, TMEM41A, SHBG
